# glucuronosyl-N-acetylgalactosaminyl-proteoglycan 4-beta-N-acetylgalactosaminyltransferase activity

Organism: Caenorhabditis elegans
Source: Gene Ontology annotations
Aspect: molecular function
Evidence codes: IBA biological aspect of ancestor; IEA electronic annotation

Catalysis of the reaction: D-glucuronyl-N-acetyl-1,3-beta-D-galactosaminylproteoglycan + UDP-N-acetylgalactosamine = N-acetyl-D-galactosaminyl-1,4-beta-D-glucuronyl-N-acetyl-1,3-beta-D-galactosaminylproteoglycan + UDP.

Genes annotated directly (1):
- sqv-5 (Chondroitin sulfate synthase sqv-5;Hexosyltransferase): enables, IEA; IBA

Shown not to apply (1):
- mig-22 (Chondroitin sulfate synthase mig-22): enables, IBA

Identifier: GO:0047238
Synonyms: glucuronyl-N-acetylgalactosaminylproteoglycan 4-beta-N-acetylgalactosaminyltransferase activity; glucuronyl-N-acetylgalactosaminylproteoglycan beta-1,4-N-acetylgalactosaminyltransferase activity; N-acetylgalactosaminyltransferase II activity
Parent terms: is a acetylgalactosaminyltransferase activity
